ABplppapa
Caenorhabditis elegans, Alliance of Genome Resources curated wild-type expression

embryonic cell

Identifier: WBbt:0006091
Parent terms: is a embryonic cell

Genes expressed here (5):
- egl-18 (Putative transcription factor egl-18): (Nematoda Life Stage, in situ reporter) PMID:11532911
- elt-6 (Transcription factor elt-6): (Nematoda Life Stage, in situ reporter) PMID:11532911
- ten-1 (EGF-like domain-containing protein;Teneurin-1;Tox-GHH domain-containing protein): (Nematoda Life Stage, in situ reporter) PMID:15936327
- hlh-2 (Helix-loop-helix protein hlh-2): (Nematoda Life Stage, immunohistochemistry) PMID:9187144
- cnd-1 (Neurogenic differentiation factor 1): (Nematoda Life Stage, in situ reporter) PMID:18587405
